microRNA set: EGFR
Species: Homo sapiens
Database: miEAA, NPInter mature

microRNAs (27):
- hsa-miR-7-2-3p
- hsa-miR-301b-3p
- hsa-miR-525-3p
- hsa-miR-3183
- hsa-miR-103a-2-5p
- hsa-miR-1-3p
- hsa-miR-370-3p
- hsa-miR-30a-3p
- hsa-miR-1914-3p
- hsa-miR-383-5p
- hsa-miR-455-3p
- hsa-miR-520a-3p
- hsa-miR-2115-3p
- hsa-miR-3120-3p
- hsa-miR-30e-3p
- hsa-miR-107
- hsa-miR-765
- hsa-miR-138-2-3p
- hsa-miR-145-3p
- hsa-miR-574-3p
- hsa-miR-30d-3p
- hsa-miR-486-3p
- hsa-miR-7-1-3p
- hsa-miR-592
- hsa-miR-1910-5p
- hsa-miR-29b-1-5p
- hsa-miR-3190-5p
